Organism: Drosophila melanogaster
Source: Gene Ontology annotations
Aspect: molecular function
Evidence codes: IDA direct assay

Genes annotated directly (1):
- Rab1 (Rab1): enables, IDA PMID:28100664

GO term: COG complex binding
Binding to a Golgi transport complex, a multisubunit tethering complex of the CATCHR family.
Identifier: GO:0140164
Synonyms: Golgi transport complex binding
Parent terms: is a protein-containing complex binding
